Gene list: tlx2
Organism: Homo sapiens
Source: Harmonizome dataset GeneRIF Biological Term Annotations
Set type: biological term
Association: gene-biological term associations from literature-supported statements describing functions of genes
Measurement: association by literature curation
T-cell leukemia homeobox 2. This gene is a member of an orphan homeobox-containing transcription factor family. Studies of the mouse ortholog have shown that the encoded protein is crucial for the development of the enteric nervous system; in humans, loss-of-function may play a role in tumorigenesis of gastrointestinal stromal tumors. [provided by RefSeq, May 2010] (NCBI Entrez Gene Database, 3196)

Genes (3):
TLX2, PHOX2B, PHOX2A
